Organism: Sus scrofa
Source: Gene Ontology annotations
Aspect: biological process
Evidence codes: IEA electronic annotation

Genes annotated directly (1):
- EPHA4 (EPH receptor A4): involved in, IEA

Further genes annotated to more specific terms (1):
- SLIT2 (slit guidance ligand 2)

GO term: corticospinal tract morphogenesis
Generation of a long process of a pyramidal cell, that carries efferent (outgoing) action potentials from the cell body in cerebral cortex layer V towards target cells in the gray matter of the spinal cord. This axonal process is a member of those that make up the corticospinal tract.
Identifier: GO:0021957
Synonyms: corticospinal tract axonogenesis; CST axonogenesis
Parent terms: is a central nervous system projection neuron axonogenesis
Child terms with annotated genes: corticospinal neuron axon guidance (1)
